# RDS2 (gluconeogenesis transcription factor RDS2)

Organism: Saccharomyces cerevisiae
Source: TFLink, small- and large-scale evidence

Targets (511):
ABP140, ACB1, ACC1, ACH1, ACS2, ADE17, ADH1, ADH2, ADH5, ADR1, ADY2, ADY3, AGA1, AGA2, AHC2, AIM17, AIM7, ALB1, ALD2, ALD5, ALD6, AQR1, AQY1, ARO10, ASF1,
ASK1, ATO2, ATO3, ATP18, ATP19, ATP2, ATP20, ATP3, ATX1, BAR1, BAT1, BAT2, BDF2, BET2, BET5, BGL2, BMT2, BNA4, BUD19, BUD21, BUD27, BUD28, CAM1, CCW12, CCW14,
CHS7, CIN1, CIS3, CIT1, CMC4, COR1, COX6, CRH1, CRZ1, CUP1-1, CUP1-2, CUP9, CYC1, CYS3, CYS4, CYT1, DCP2, DDR2, DIC1, DID2, DIG1, DIP5, DMA1, DSE2, DUG1,
DUS3, DUT1, EBP2, ECM13, ELF1, ELO3, EMC5, ENO1, ENO2, ERG11, ERG13, ERG3, ERG9, ERR1, ERR2, ERR3, ERV15, ESBP6, ESC1, ESL2, EXG2, FAA1, FAF1, FBP1, FCF2,
FCY1, FET4, FEX1, FIT2, FMP42, FMP48, FRE4, FRQ1, FRS1, FRS2, FUN26, FUS1, GAC1, GAL3, GAS2, GAS3, GAT1, GEP3, GID8, GIP2, GIS1, GLN1, GLT1, GLY1, GPG1,
GPI16, GPI2, GPT2, GPX2, GRX1, GUK1, HAP2, HAP4, HEK2, HHF1, HMLALPHA1, HMRA1, HMS1, HOR7, HOS3, HSP10, HSP150, HSP30, HSP42, HTA1, HTA2, HTZ1, HUB1, HXT13, HXT14,
HXT2, HXT3, HXT5, HXT6, HXT8, HXT9, ICY1, IDI1, IDP2, IKI1, ILV6, IMD2, IMD3, IME2, IOC4, IPP1, IRC15, ISD11, ISF1, ISU2, IXR1, JEN1, JIP4, KGD2, KNH1,
KRE1, KRI1, LAM4, LAP3, LDS2, LEE1, LEU1, LEU2, LGE1, LOA1, LPX1, LRP1, LSC2, LSM2, LSM5, LSM6, LSM7, LYS1, LYS21, MAE1, MAK5, MATALPHA1, MCM1, MDG1, MDH2,
MDJ1, MDM10, MDY2, MEK1, MET17, MF(ALPHA)1, MF(ALPHA)2, MFA1, MGA1, MIC12, MID2, MIR1, MLS1, MMS2, MNN1, MNN4, MOD5, MOT3, MPC3, MRP17, MRPL35, MRPL37, MRPL39, MRPL4, MRX7,
MSA1, MSC6, MSN2, MXR1, NCA3, NCB2, NCE102, NDE1, NDI1, NOP10, NOP15, NOP4, NOP53, NOP8, NUP42, OAC1, OCA5, OLE1, OPI1, OST2, OST3, OXA1, PAC1, PBP4, PCK1,
PDC1, PDR16, PDR5, PEA2, PET9, PEX5, PFK27, PGA2, PGI1, PHM6, PHM7, PHO89, PIR1, PLB1, PLB3, PMA1, PMI40, PML39, PMP2, PMT4, POM33, POP5, POP8, POR1, PRB1,
PRM1, PRM5, PRP28, PRP6, PRR2, PRX1, PRY2, PSP1, PSR1, PTR2, PUT4, PXR1, PYC1, PYK2, QCR6, QDR3, RBL2, RDL1, RDS2, REG2, RGI2, RIB4, RIB5, RIM1, RIM101,
RIM4, RKM4, RLM1, RME1, RMI1, RPA12, RPB10, RPB9, RPC10, RPI1, RPL14B, RPL19B, RPL22A, RPL22B, RPL23B, RPL24A, RPL24B, RPL25, RPL26A, RPL26B, RPL27A, RPL27B, RPL28, RPL29, RPL31A,
RPL33A, RPL33B, RPL35A, RPL35B, RPL36A, RPL37A, RPL37B, RPL40A, RPL41A, RPL41B, RPL42A, RPL42B, RPL43A, RPL43B, RPL4A, RPL4B, RPL8A, RPL8B, RPM2, RPN13, RPN4, RPP0, RPP1A, RPS10A, RPS10B,
RPS11B, RPS12, RPS17A, RPS17B, RPS18B, RPS1A, RPS1B, RPS21A, RPS21B, RPS23A, RPS25A, RPS25B, RPS26A, RPS26B, RPS27A, RPS27B, RPS29A, RPS29B, RPS3, RPS30A, RPS30B, RPS31, RPS6A, RPS6B, RRD1,
RRG7, RRP36, RRT14, RSC3, RSM27, RSR1, RTC6, RTS3, SAG1, SAH1, SAM1, SAM2, SBH2, SCW4, SDH4, SDH6, SDS23, SEC66, SEC72, SED1, SFC1, SFK1, SFP1, SFT1, SHM2,
SIP4, SKS1, SLG1, SLT2, SMA1, SMD3, SME1, SMT3, SNA2, SND3, SNX3, SOK2, SOL2, SPB1, SPC105, SPC2, SPC3, SPI1, SPL2, SPO24, SPT4, SPT8, SRL1, SRO77, SRP40,
SRV2, SSE2, SSS1, SSU1, STB5, STE2, STE24, STE3, STE6, STO1, STP4, SUC2, SUI1, SUN4, SUR1, SUT1, SVS1, TAM41, TDA4, TDA7, TDH1, TDH2, TDH3, TEF1, TEF4,
TFA1, THR1, TIF11, TIM10, TIM11, TIM12, TIM23, TIM8, TIP1, TIP20, TKL1, TLD1, TMA16, TMA7, TNA1, TOA1, TOM6, TOM7, TOP3, TOR2, TOS6, TOS8, TPK2, TPO1, TPO4,
TRX1, TRX2, TSR3, TUB1, TUB2, TUB4, TVP18, TY3B-I, TYE7, TYS1, UBC8, UGA3, URA1, URA3, URA4, URM1, USO1, USV1, UTH1, UTP11, UTR1, VID24, VPS72, VRG4, WSC4,
WTM1, YAK1, YAP6, YAR1, YAT1, YBT1, YKT6, YPC1, YPS3, ZEO1, ZWF1
